Organism: Homo sapiens
Source: Human Phenotype Ontology gene annotations

Genes with this phenotype in their diseases (1):
- RBM8A (RNA binding motif protein 8A): Thrombocytopenia-absent radius syndrome (ORPHA:3320, occasional); thrombocytopenia-absent radius syndrome (OMIM:274000, occasional)

Phenotype: Axial malrotation of the kidney
An abnormality of the normal developmental rotation of the kidney leading to an abnormal axial orientation of the kidney.
Identifier: HP:0004717
Parent terms: is a Renal malrotation
